# musculoskeletal movement

Organism: Rattus norvegicus
Source: Gene Ontology annotations
Aspect: biological process
Evidence codes: IEA electronic annotation; ISO sequence orthology

The movement of an organism or part of an organism using mechanoreceptors, the nervous system, striated muscle and/or the skeletal system.

Genes annotated directly (2):
- Chrna1 (cholinergic receptor nicotinic alpha 1 subunit): involved in, IEA; ISO
- Chrnd (cholinergic receptor nicotinic delta subunit): involved in, IEA; ISO

Genes annotated directly: acts upstream of or within, ISO (5):
- Comp (cartilage oligomeric matrix protein)
- Gigyf2 (GRB10 interacting GYF protein 2)
- Vps54 (VPS54 subunit of GARP complex)
- Tshz3 (teashirt zinc finger homeobox 3)
- Cln8 (CLN8, transmembrane ER and ERGIC protein)

Further genes annotated to more specific terms (48):
Chrng Mb Hsp90aa1 Tlr4 Ikbkb Eef2 Tnnt1 Ca3 Ryr1 Vti1a Stac2 Rps6kb1 Tnni2 Adrb2 Ddit3 Itpr1 Drd3 Myh14 Vps35 Tcap Cacna1a Chuk Hipk2 Myh7 Dmpk
Spr Myh3 Jsrp1 Chrne Tnnc1 Map1a Tnf Gaa Homer1 Tnni1 Stac3 Mtor Tnnt3 Myh8 Synm Chrnb1 Tnni3 Selenon Atp8a2 Ascl1 Stac Tnnc2 Ccdc78

Identifier: GO:0050881
Parent terms: is a multicellular organismal movement; is a neuromuscular process
Child terms with annotated genes: skeletal muscle contraction (40); voluntary musculoskeletal movement (7); musculoskeletal movement, spinal reflex action (3)
